Set: 17254359-AddFile1
Species: Homo sapiens
Database: Harmonizome dataset GeneSigDB Published Gene Signatures
Study: PMID:17254359
Link: http://genesigdb.org/genesigdb/signaturedetail.jsp?signatureId=17254359-AddFile1
Set type: PubMedID
Association: gene-PubMedID associations by PubMedID of publication reporting gene signature
Measurement: association by data aggregation

Genes (118):
ADNP, AMDHD1, ANAPC13, AQP3, ARFGAP3, ATMIN, B2M, BEX5, BLVRA, C11orf58, C3orf52, CAP1, CAV1, CCT4, CEBPB, CERK, CHST4, CLN5, CNKSR3, CNOT1, COQ5, CPVL, CRIM1, CST6, CXCL6,
CYB5A, DDX47, DIPK1A, DIRAS3, DTNA, EFEMP1, EIF4ENIF1, ELP1, EPB41L4B, FHL1, FLNB, FSTL1, FUCA1, FZD8, GABARAPL1, GALNT12, GATM, GEM, GLO1, GOLM1, GPR176, GPRASP2, GZF1, HELQ, HNRNPA1,
HPS5, HSPA2, IER5, ISOC1, ITGAV, KATNA1, KLF4, LEPROT, LGALS3, LHX2, LRRN4, MALSU1, MIMS2, MRPL57, MYL12B, MYRF, NCOA4, NRBF2, NT5E, OAT, PAAF1, PEX2, PLBD1, PLIN2, PODXL,
PRDM4, PRKRA, PROCR, PSMB1, PSMC1, RAB31, RABGEF1, RALB, RETSAT, RNF130, RNF20, RPS23, RRAGC, SALL2, SDC2, SECISBP2, SLC31A2, SLC7A7, SMOC2, SNCA, SOD1, SPANXA1, SPOCK2, SQOR, STX8,
TACC1, TCP1, TM9SF1, TMEM70, TOB1, TRAF5, TRIM6, TSC22D3, UAP1, UBE2D3, UTP6, WT1, ZBTB38, ZFP28, ZMYM6, ZNF185, ZNF274, ZNF398
